Organism: Homo sapiens
Source: Enrichr library Reactome 2022
Set type: genes taking part in a curated pathway
Resource: https://reactome.org/download-data

Genes (72):
ANAPC1, ANAPC10, ANAPC11, ANAPC15, ANAPC16, ANAPC2, ANAPC4, ANAPC5, ANAPC7, BUB1B, BUB3, CCNA1, CCNA2, CDC16, CDC20, CDC23, CDC26, CDC27, CDK1, MAD2L1, PSMA1, PSMA2, PSMA3, PSMA4, PSMA5,
PSMA6, PSMA7, PSMA8, PSMB1, PSMB10, PSMB11, PSMB2, PSMB3, PSMB4, PSMB5, PSMB6, PSMB7, PSMB8, PSMB9, PSMC1, PSMC2, PSMC3, PSMC4, PSMC5, PSMC6, PSMD10, PSMD11, PSMD12, PSMD13, PSMD14,
PSMD2, PSMD3, PSMD4, PSMD5, PSMD6, PSMD7, PSMD8, PSMD9, PSME1, PSME2, PSME3, PSME4, PSMF1, RPS27A, SEM1, UBA52, UBB, UBC, UBE2C, UBE2D1, UBE2E1, UBE2S

Gene set: Cdc20:Phospho-APC/C Mediated Degradation Of Cyclin A R-HSA-174184
